# PAN3

Organism: Homo sapiens
Source: miEAA, miRTarBase mature

microRNAs (2):
hsa-miR-21-5p, hsa-miR-148a-3p
